Organism: Homo sapiens
Source: Enrichr library PhenGenI Association 2021
Set type: genes mapped to variants associated with a trait
Resource: https://www.ncbi.nlm.nih.gov/gap/phegeni

Genes (9):
RPL10AP5, SPRED1, LOC285692, PTPA, TMCO5A, RNA5SP94, MIR4432, NCKAP5, RSL24D1P4

Set: Disorders Of Excessive Somnolence
